# TCF3

Organism: Homo sapiens
Source: Harmonizome dataset Pathway Commons Protein-Protein Interactions
Set type: interacting protein
Association: protein-protein associations from low-throughput or high-throughput protein-protein interaction data
Measurement: association by data aggregation

transcription factor 3. This gene encodes a member of the E protein (class I) family of helix-loop-helix transcription factors. E proteins activate transcription by binding to regulatory E-box sequences on target genes as heterodimers or homodimers, and are inhibited by heterodimerization with inhibitor of DNA-binding (class IV) helix-loop-helix proteins. E proteins play a critical role in lymphopoiesis, and the encoded protein is required for B and T lymphocyte development. Deletion of this gene or diminished activity of the encoded protein may play a role in lymphoid malignancies. This gene is also involved in several chromosomal translocations that are associated with lymphoid malignancies including pre-B-cell acute lymphoblastic leukemia (t(1;19), with PBX1), childhood leukemia (t(19;19), with TFPT) and acute leukemia (t(12;19), with ZNF384). Alternatively spliced transcript variants encoding multiple isoforms have been observed for this gene, and a pseudogene of this gene is located on the short arm of chromosome 9. [provided by RefSeq, Sep 2011] (NCBI Entrez Gene Database, 6929)

Genes (199):
ACTL6A, RPL13, RALGAPA1, ING3, ID3, TRRAP, LMX1A, MAPKAPK2, PRPF8, FBL, SUPT3H, TLE1, CHCHD3, RB1, DDX17, SF3A3, CHD4, UBE2I, ASB2, RPL24, ASCL3, TET2, CCT2, ATOH1, MAX,
STK38, MYOD1, RTRAF, NHERF1, CASTOR3P, UQCRC2, HNRNPR, PCBP1, TAL1, MDFI, RPN2, TCF12, NHLH1, CHD3, PKNOX1, HDAC1, RPL36A, MAP3K10, HES5, ELK3, CBFA2T3, GATA2, MAPK3, RPS13, CSTA,
TWIST1, LYL1, ETS1, MEN1, SERPINA1, MRPL39, MRPL44, EAF1, ERAL1, NCOR1, SERPINH1, VPS72, FERD3L, RUNX1T1, HDAC2, RUNX1, CDK4, PSMD4, HAND1, SIN3A, RCOR1, BCL11B, CASP14, CCNDBP1, TIMM50,
MEIS1, MYO1B, CPD, RUVBL2, MRPL49, MORF4L1, PLSCR4, INO80E, IMMT, ID1, SLC25A10, KAT2A, INO80B, KAT5, ZNHIT1, GSE1, HAND2, NDUFB4, MAPKAPK3, MAPK1, RNF14, LDB1, PSMD9, YEATS4, MAPK11,
DNMT1, LGALS7B, SAFB, FUS, DDX20, TCF24, DNAJC10, PRMT5, TADA2A, COX7A2, DMAP1, EP300, ERVK-19, SOX2, PRKACA, SRF, LBR, GATA1, KDM1A, ID4, RBM39, KAT2B, AEBP1, UBC, SMARCA4,
TRIM33, DAXX, LMX1B, TFPT, TAF4, TAL2, FLG2, CANX, ID2, FOXH1, BAZ1B, SSBP1, CREBBP, MRPL23, ACTR5, PON2, VDR, EEF1A2, TFF3, LMO2, SKP2, EIF5A, RUFY1, BHLHA15, PIP,
ERLIN2, HOXA1, EPC1, ELAVL1, CTNNB1, BRD8, GATA3, SRCAP, TCF4, CALM1, MAPK12, RPL23A, ALDH18A1, USF1, RPL31, SSBP2, NEDD9, LANCL2, MYF6, MRPL37, MYL6B, RUVBL1, EPC2, ASCL1, NHLH2,
C1QBP, MYOG, INO80, MYF5, ATP2A3, MAPK14, ACTR6, YY1, MSC, PBX1, PARP1, RPL37, MRGBP, SLC25A4, SPIN1, ATOH8, CDK2, RPL14, SSBP3, TCF21, PDX1, SON, NUCLEOLIN, MEF2C

Link: http://www.ncbi.nlm.nih.gov/gene/6929
